# secretory dimeric IgA immunoglobulin complex

Organism: Sus scrofa
Source: Gene Ontology annotations
Aspect: cellular component
Evidence codes: IEA electronic annotation

A dimeric form of secretory IgA immunoglobulin complex.

Genes annotated directly (1):
- JCHAIN (joining chain of multimeric IgA and IgM): part of, IEA

Identifier: GO:0071752
Synonyms: secretory dimeric IgA antibody
Parent terms: is a dimeric IgA immunoglobulin complex; is a secretory IgA immunoglobulin complex
